Organism: Homo sapiens
Source: Enrichr library Jensen COMPARTMENTS
Set type: proteins located in a subcellular compartment
Resource: http://compartments.jensenlab.org/

Genes (494):
ACD, ACTB, ACTL6A, ACTR5, ACTR8, ADD3, AGO3, ALKBH1, ANP32E, APEX1, AR, ARID1A, ASF1A, ASF1B, ASH2L, ASXL1, ATRX, AURKA, AURKB, AURKC, BEND3, BIRC5, BLM, BRCA1, BRCA2,
BRD4, BRD8, BRMS1, BRMS1L, BUB1, BUB1B, CALCOCO1, CBX1, CBX3, CBX5, CBX7, CBX8, CCAR2, CCNB1, CCNB1IP1, CDC45, CDC73, CDCA5, CDK1, CDX2, CEBPB, CENPA, CENPC, CHAF1A, CHAF1B,
CHD4, CHEK1, CHMP1A, CHRAC1, CITED2, CNOT12, COPS9, CREB1, CREBBP, CSNK2A1, CTC1, CTNNB1, DCLRE1A, DCLRE1B, DCLRE1C, DDB1, DDX11, DFFA, DFFB, DLX5, DMC1, DNA2, DNMT3A, DNTT, DPF2,
DSN1, DVL3, E2F1, E2F4, EED, EHMT2, EME1, EME2, ENC1, EP400, ERCC1, ERCC4, ESCO2, ESR1, ETV3, EXOSC9, EZH2, FEN1, FIGNL1, FKBP6, FOXC1, FOXD3, FOXH1, GABPA, GAR1,
GATA3, GATAD2B, GINS1, GINS2, GINS4, H1-0, H1-1, H1-2, H1-3, H1-4, H1-5, H1-7, H2AB1, H2AB3, H2AC1, H2AC11, H2AC12, H2AC13, H2AC14, H2AC15, H2AC16, H2AC17, H2AC18, H2AC20, H2AC21,
H2AC25, H2AC4, H2AC6, H2AC7, H2AC8, H2AJ, H2AP, H2AX, H2AZ1, H2AZ2, H2BC1, H2BC10, H2BC11, H2BC12, H2BC13, H2BC14, H2BC15, H2BC17, H2BC18, H2BC21, H2BC26, H2BC3, H2BC4, H2BC5, H2BC6,
H2BC7, H2BC8, H2BC9, H2BW1, H2BW2, H3-3A, H3-3B, H3-4, H3-5, H3C1, H3C10, H3C11, H3C12, H3C2, H3C3, H3C4, H3C6, H3C7, H3C8, H4C1, H4C11, H4C12, H4C13, H4C14, H4C15,
H4C16, H4C2, H4C3, H4C4, H4C5, H4C6, H4C8, H4C9, HAND2, HAT1, HDAC1, HDAC2, HDAC8, HIRA, HMBOX1, HMGA2, HMGB2, HNRNPC, HNRNPK, HORMAD1, HORMAD2, HSPA2, HUS1, HUS1B, IKZF1,
INCENP, ING2, ING3, INO80, INO80B, INO80C, INO80E, IPO4, IRF1, IRF4, JUN, JUNB, JUND, KASH5, KAT2A, KAT5, KDM1A, KDM4C, KIFAP3, KLF1, KLF4, KLHDC3, KMT5B, KMT5C, LDB1,
LIG4, LRPPRC, LRWD1, MACROH2A1, MACROH2A2, MAJIN, MBD1, MBD2, MBD3, MCM10, MCM2, MCM3, MCM4, MCM5, MCM6, MCM7, MCMBP, MCRS1, MEF2A, MEN1, MIS12, MIS18BP1, MIXL1, MLH1, MLH3,
MMS22L, MORF4L1, MPHOSPH8, MRE11, MSH2, MSH3, MSH5, MSH6, MTA2, MUC1, MXD1, MYOD1, NABP1, NABP2, NACC2, NASP, NAT10, NBN, NCAPD2, NCAPD3, NCOA1, NCOA3, NCOR1, NCOR2, NDC80,
NEK2, NFATC1, NFATC2, NFRKB, NHP2, NIFK, NOL6, NPM2, NR1D1, NR1H3, NR1H4, NRIP1, NSMF, NUCKS1, NUFIP1, ORC1, ORC2, ORC3, ORC4, ORC5, ORC6, P3H4, PARP1, PAWR, PAX6,
PBRM1, PCGF2, PCNA, PHF12, PHOX2A, PHOX2B, PIF1, PINX1, PLCB1, PLK1, PML, PMS1, POGZ, POLA1, POLA2, POLD1, POLD3, POLD4, POLE, POLE2, POLE3, POLE4, POLR3D, POLR3G, POT1,
POU4F1, PPARD, PPARGC1A, PRIM1, PRKDC, PSIP1, PURA, PURB, RAD1, RAD17, RAD21, RAD21L1, RAD50, RAD51, RAD51AP1, RAD51C, RAD51D, RAD9B, RARA, RARG, RBBP4, RBMX, RCC1, REC8, RELA,
REPIN1, RFX3, RGS12, RING1, RNF2, RNF212, RNF212B, RPA1, RPA2, RPA3, RPA4, RRS1, RSPH1, RUNX2, RUNX3, RUVBL1, RUVBL2, RXRA, SAP130, SATB1, SCRT2, SETD1A, SETD3, SETX, SFR1,
SGO1, SIN3A, SIN3B, SINHCAF, SIRT1, SIRT2, SIRT6, SIRT7, SLX1A, SLX1B, SLX4, SMAD2, SMAD3, SMAD4, SMARCA2, SMARCA4, SMARCAD1, SMARCB1, SMARCC1, SMARCC2, SMARCD2, SMARCD3, SMARCE1, SMC1A, SMC1B,
SMC2, SMC3, SMCHD1, SNAI2, SOX18, SP1, SP100, SPI1, SPIDR, SPO11, SRF, SS18L1, SSB, STAG3, STAT1, STAT3, STAT6, STN1, SUDS3, SUN2, SUV39H1, SUZ12, SWI5, SYCE1, SYCE1L,
SYCE2, SYCE3, SYCP1, SYCP2, SYCP3, SYN1, TAF1, TAF4, TAF5, TAL1, TBP, TBXT, TCF12, TCF3, TCF4, TCF7, TCF7L2, TCP1, TEN1, TERB1, TERB2, TERF1, TERF2, TERF2IP, TERT,
TEX11, TEX12, TFIP11, TFPT, THRB, TIMELESS, TINF2, TIPIN, TNKS, TNKS2, TONSL, TOP1, TOPBP1, TP53, TP63, TRIM24, TRIM28, TRNP1, TRPS1, TRRAP, TTC21B, TTN, TUBG1, UBE2A, UBE2B,
UBE2I, UBE2U, UCHL5, UHRF2, UPF1, USP3, WAPL, WBP2, WRN, XRCC3, XRCC5, XRCC6, YY1, ZBED1, ZBTB18, ZMIZ2, ZNHIT1, ZRANB3, ZSCAN4

Set: Nuclear chromosome
